Organism: Homo sapiens
Source: Enrichr library Rare Diseases GeneRIF ARCHS4 Predictions
Set type: genes associated with a disease
Resource: https://www.ncbi.nlm.nih.gov/gene/about-generif

Genes (200):
SH3BP1, MYO9B, ARHGEF1, N4BP1, RASSF5, UNC93B1, C5AR1, GRN, RIN3, LILRB2, WIPF1, NFKBIE, PTK2B, MYO1F, SIGLEC9, PIK3CD, ZDHHC5, TRAF1, CTSH, HCK, MBD2, CYTH1, IL17RA, PIK3R5, MCL1,
FMNL1, ITGAX, KIAA0040, MAN2B1, ISY1-RAB43, MVP, TFEB, RHOG, WAS, LYN, MPEG1, HELZ2, ARHGAP45, MOB3C, IL6R, LILRB3, NCF2, LCP2, AOAH, CHMP4B, ARHGAP30, EMILIN2, GPSM3, SIGLEC1, OAS2,
AP5B1, FOSL2, NFKB1, TNFRSF1B, SPI1, PARP12, ELF4, IL10RA, TNFAIP2, GRK2, NCKAP1L, OGFR, PIK3AP1, RXRA, AQP9, SQOR, HLA-A, CEBPB, AMPD3, LCP1, SECTM1, IRF7, LIMK2, CCR5, RPS6KA1,
GAK, IRF1, CTSS, TOM1, MYO1G, EHBP1L1, DHX58, PLEKHO2, TCIRG1, PIM3, ALOX5, ZNF710, ARHGEF2, NADK, ADCY7, CTSZ, SLC15A3, NCF1C, MYD88, PLCB2, SUN2, RNF19B, DNM2, PPM1M, ACSL1,
SBNO2, CD68, TAP1, STX11, HCLS1, TMBIM1, EFHD2, CYBA, ARAP1, ZC3H12A, FURIN, TRIM25, ARRB2, SMAP2, PTAFR, TMEM127, TLR2, ADORA2A, CSK, CDC42SE1, RAB35, BCL3, DOCK2, TLR8, CHST15,
OSCAR, GNAI2, ADGRE5, STK40, TNIP1, ADAM8, RELB, TICAM1, LAPTM5, ICAM1, IRF9, ARHGAP27, PARP10, MGAT1, NFKB2, CD4, ELL, STAT6, STXBP2, MAPKAPK2, IFNGR2, FBRS, PILRA, NINJ1, FGR,
NLRC5, LRP10, PRKCD, APOBR, SLC43A2, THEMIS2, LITAF, NCF1B, HLA-DRB1, PTPN1, CTDSP1, MX2, LILRB1, VSIR, RAPGEF1, GBP2, ZDHHC18, ARHGAP4, ADGRE2, TYK2, NBEAL2, LSP1, HLA-B, PARP14, CD274,
TEP1, GMIP, HLA-E, VASP, TNFRSF14, CD53, CORO1A, TGFB1, IL4R, PML, ANXA11, PPP1R18, KLF13, SIRPA, NOD2, IRF5, EHD1, CCR1, TYMP, NCF1, KHNYN, LGALS9, CSF2RB, PTPN6, CYTH4

Gene set: Pemphigus
